Organism: Mus musculus
Source: Alliance of Genome Resources disease annotations
Evidence codes: IEA electronic annotation

Associated genes (1):
- Myh3 (myosin, heavy polypeptide 3, skeletal muscle, embryonic): implicated via orthology, IEA based on MYH3 (Hsa)

Disease: contractures, pterygia, and spondylocarpotarsal fusion syndrome 1B
A contractures, pterygia, and spondylocarpotarsal fusion syndrome that is characterized by contractures of proximal and distal joints, pterygia involving the neck, elbows, fingers, and/or knees, and variable vertebral, carpal, and tarsal fusions and that has material basis in compound heterozygous mutation in the MYH3 gene on chromosome 17p13.
Identifier: DOID:0081322
Synonyms: Autosomal recessive multiple pterygium syndrome; contractures, pterygia, and variable skeletal fusions syndrome 1B; CPSFS1B; CPSKF1B
Parent terms: is a autosomal recessive disease; is a contractures, pterygia, and spondylocarpotarsal fusion syndrome
